# N-methyltransferase activity

Organism: Caenorhabditis elegans
Source: Gene Ontology annotations
Aspect: molecular function
Evidence codes: IBA biological aspect of ancestor; IEA electronic annotation

Catalysis of the transfer of a methyl group to the nitrogen atom of an acceptor molecule.

Genes annotated directly (3):
- thum-3 (THUMP domain-containing protein): enables, IEA
- set-27 (protein-histidine N-methyltransferase): enables, IEA
- pmt-2 (Phosphoethanolamine N-methyltransferase 2): enables, IBA; IEA

Genes annotated directly: enables, IBA (4):
- anmt-1 (Nicotinamide N-methyltransferase)
- anmt-2 (Nicotinamide N-methyltransferase)
- anmt-3 (Nicotinamide N-methyltransferase-like)
- pmt-1 (Phosphoethanolamine N-methyltransferase 1)

Further genes annotated to more specific terms (52):
dot-1.1, fib-1, met-2, met-1, set-17, nuaf-7, F33A8.4, F22B7.9, prmt-7, mtq-2, set-12, prmt-9, M142.8, prmt-1, C52B9.8, Y71F9AL.1, dot-1.5, dot-1.4, set-26, set-18, set-14, mes-2, set-1, mes-4, metl-9,
lin-59, set-30, C17E4.11, set-4, prmt-5, F29B9.1, metl-5, metl-18, etfm-1, set-25, E02H1.1, Y34B4A.7, set-10, R08D7.4, set-16, trm-1, set-11, metl-13, set-29, D1053.2, set-2, dot-1.2, tag-72, tfbm-1, dot-1.3,
Y39A1A.21, set-6

Identifier: GO:0008170
Parent terms: is a methyltransferase activity
Child terms with annotated genes: rRNA (adenine-N6,N6-)-dimethyltransferase activity (2); phosphoethanolamine N-methyltransferase activity (2); phosphatidyl-N-methylethanolamine N-methyltransferase activity (1); mRNA 5'-cap (guanine-N7-)-methyltransferase activity (1); nicotinamide N-methyltransferase activity (1); rRNA (adenine-N6-)-methyltransferase activity (2); arginine N-methyltransferase activity (6); lysine N-methyltransferase activity (36); protein-L-histidine N-tele-methyltransferase activity (2); protein-glutamine N-methyltransferase activity (2); protein-L-histidine N-pros-methyltransferase activity (1); tRNA (guanine(10)-N2)-methyltransferase activity (1); tRNA (guanine(26)-N2)-dimethyltransferase activity (1)
